Gene list: Prolonged QRS Complex Duration (MP:0010392)
Species: Mus musculus
Database: Enrichr library KOMP2 Mouse Phenotypes 2022
Set type: genes associated with a phenotype
Resource: https://www.mousephenotype.org/

Genes (27):
- Afap1l2 (actin filament associated protein 1-like 2)
- Chrdl1 (chordin-like 1)
- Dusp11 (dual specificity phosphatase 11 (RNA/RNP complex 1-interacting))
- Eva1a (eva-1 homolog A, regulator of programmed cell death)
- Fbrsl1 (fibrosin-like 1)
- Foxo3 (forkhead box O3)
- Gatm (glycine amidinotransferase (L-arginine:glycine amidinotransferase))
- Gde1 (glycerophosphodiester phosphodiesterase 1)
- Gria2 (glutamate receptor, ionotropic, AMPA2 (alpha 2))
- Gsk3a (glycogen synthase kinase 3 alpha)
- Hif1an (hypoxia-inducible factor 1, alpha subunit inhibitor)
- Ing5 (inhibitor of growth family, member 5)
- Ino80 (INO80 complex subunit)
- Klf16 (Kruppel-like transcription factor 16)
- Klhdc7b (kelch domain containing 7B)
- Ldb3 (LIM domain binding 3)
- Lep (leptin)
- Pcm1 (pericentriolar material 1)
- Nsun5 (NOL1/NOP2/Sun domain family, member 5)
- Plce1 (phospholipase C, epsilon 1)
- Psd3 (pleckstrin and Sec7 domain containing 3)
- Rnf168 (ring finger protein 168)
- Setd2 (SET domain containing 2)
- Slc41a2 (solute carrier family 41, member 2)
- Svep1 (sushi, von Willebrand factor type A, EGF and pentraxin domain containing 1)
- Tcea2 (transcription elongation factor A (SII), 2)
- Trmt1 (tRNA methyltransferase 1)
